# cobyrinic acid a,c-diamide synthase activity

Organism: Pseudomonas aeruginosa PAO1
Source: Gene Ontology annotations
Aspect: molecular function
Evidence codes: IEA electronic annotation

Catalysis of the conversion of cobyrinic acid to cobyrinic acid a,c-diamide via the intermediate formation of cobyrinic acid c-monoamide.

Genes annotated directly (1):
- cobB (hydrogenobyrinate a,c-diamide synthase): enables, IEA

Identifier: GO:0042242
Synonyms: cobyrinate a c diamide synthase activity; cobyrinate a c-diamide synthase activity; cobyrinate a,c diamide synthase activity; cobyrinate a,c-diamide synthase activity
Parent terms: is a carbon-nitrogen ligase activity, with glutamine as amido-N-donor
